# venous insufficiency

Organism: Xenopus laevis
Source: Alliance of Genome Resources disease annotations
Evidence codes: IEA electronic annotation

A vein disease that is characterized by impaired flow of blood through the veins.

Associated genes (1):
- gstt1.L (glutathione S-transferase theta 1 L homeolog): implicated via orthology, IEA based on GSTT1 (Hsa)

Further genes annotated to more specific terms (7):
- cat.2.L (catalase, gene 2 L homeolog)
- cat.2.S (catalase, gene 2 S homeolog)
- cat.3.L (catalase, gene 3 L homeolog)
- cat.3.S (catalase, gene 3 S homeolog)
- cat.L (catalase, gene 1 L homeolog)
- pecam1.L (platelet and endothelial cell adhesion molecule 1 L homeolog)
- pecam1.S (platelet and endothelial cell adhesion molecule 1 S homeolog)

Identifier: DOID:10128
Synonyms: peripheral venous insufficiency; Venous Insufficiencies
Parent terms: is a vein disease
Child terms with annotated genes: chronic venous insufficiency (7)
